Organism: Mus musculus
Source: DIANA-TarBase v9

Targets supported by HITS-CLIP (2):
Cdc42bpg Txndc5

microRNA: mmu-miR-505-5p
